Ouib (ouija board)
Drosophila melanogaster, TFLink, small- and large-scale evidence

Targets (18):
CG8320 Ssl1 Gprk2 PNPase Rrp40 Fkbp14 Eno gw Chro Gapdh2 mRpS23 spok MYPT-75D CG9784 Pex11 CLIP-190 CG4496 CenG1A
